Organism: Homo sapiens
Source: Harmonizome dataset GO Biological Process Annotations 2023
Set type: biological process
Association: gene-biological process associations from curated gene annotations
Measurement: association by literature curation

Genes (58):
ADRB2, AKTIP, AP3D1, ARL8B, ATG14, BECN2, BIN1, CACNG2, CACNG3, CACNG4, CACNG5, CACNG7, CACNG8, CCL14, CLEC16A, DENND3, DTX3L, EPG5, FHIP1B, GPRASP1, HMGXB4, HOOK1, HOOK2, HOOK3, KIF13A,
LYST, M6PR, MGRN1, MTM1, MVB12A, PLEKHF1, PLEKHF2, PXK, RAB12, RAB7A, RAB7B, RHOB, RILP, SNAPIN, SNX16, SORT1, TGFBRAP1, TPCN2, TRAK1, TSG101, UBXN6, UEVLD, VAMP7, VCP, VIPAS39,
VPS11, VPS16, VPS18, VPS33A, VPS33B, VPS39, VPS41, VPS4B

Gene list: endosome to lysosome transport
The directed movement of substances from endosomes to lysosomes. (Gene Ontology, GO_0008333)
Link: http://amigo.geneontology.org/amigo/term/GO_0008333
